THAP9 (THAP domain containing 9)
Homo sapiens, ChEA3 tissue library, brain

Content: genes co-expressed with the factor in samples of this tissue

Co-expressed genes (300):
MTND4P15 MTND4P27 RP11-301A5.2 AP000860.2 MTND4LP7 RP11-347C12.12 MTND3P23 ILF2 GS1-124K5.2 VN1R33P RP11-1058G23.1 OR51T1 TLK1 CTA-326K9.1 SRSF3 TMEM247 SRSF10 CKS2 GLYATL1 RDX ZNF286A HMGB1 HMGN2 NOX4 FANCD2
NUSAP1 CSNK1A1 MARCKS SGO2 DCUN1D1 NUP107 CCNB2 CDK1 WTAP DBF4 EIF4E HMGB2 KLHL28 KIF11 CKAP2L INO80D LDHAL6CP MMS22L HMGB1P27 ELMOD3 LSM12 CENPK ANP32E RP11-829H16.5 DDIAS
ANKRD10 ZNF451 SLC30A7 GS1-388B5.4 H2AZ1 SMC4 RP11-101B14.4 SLC5A1 PPP1CB ECT2 MAPK1IP1L G2E3 NDC80 HIF1AP1 SMC2 SRGAP2C ARID2 BARD1 GS1-124K5.12 C18orf54 BIRC5 SNRPGP10 RP11-498M14.1 TRIM59 TOP2A
DDX39A SRSF6 TMSB15A RP11-153M7.3 ETNK1 BUB1 HNRNPR SLC35F1 TMEM33 RRM1 PARPBP STMN1 HBP1 CLEC4C NUF2 PDCD4 SUPT16H CENPE BNIP3P17 PSMA6 CENPF TOB1 INTS2 AASS PHIP
CKAP2 CLK1 ARHGAP15 N4BP2 CCDC157 ASPM SALL3 NOC3L PPP6R3 EIF2S3 TTK MOB3B SETBP1 SRP9 EIF2S2P5 AC104304.4 BRCA2 HELLS LSM5 RP11-572P18.1 SLF1 MRPL39 EIF4EP1 NONO KLC3
PTTG1 SRGAP2B TMPO RP11-157L3.11 HAT1 TIA1 CDX4 MTPAP TMEM41B SET AEBP2 HTN3 HAUS8 TOR1AIP2 CEP152 CPSF3 CSTF1 TCF4 PRKD3 SMARCAD1 CNOT2 SDCBP SKIDA1 ZNF286B PRR11
C6orf62 CENPL KPNA2 PTBP2 ZNF660 GGNBP1 UFSP2 RBBP9 RP4-635E18.9 METTL17 QTRT2 RP11-526A4.1 SINHCAF ZNF420 ESCO2 TECRL DELEC1 DLGAP5 SHISAL2A CASP2 SSX9P RO60 ING3 SYNE2 SLC30A2
MORF4L1 ARF6 KIF18A UBE2T MTERF1 SPDYE8 H3-3B APELA PRPF38A CHD7 RTKN2 ALG10B SP4 FANCL MDM4 CNOT9 GPBP1 RP3-363L9.1 PHF6 SPDYE11 TRA2A PRIMPOL BAG4 LAX1 CREB5
NUDT19 DDX5 TBL1XR1 SMC3 SPDYE9 BNIP3L MKI67 THOC2 CEP83 BZW1 PAN3 GPSM2 AC010287.1 EXOSC8 CBR4 ARRDC3 TMEM236 NFYB USP3 ATP6V1G1P7 RARS2 THUMPD1 ZNF22 CTC-260E6.12 DNAJC19P6
RP11-234B24.6 ZDHHC13 NANOG RP11-728D14.6 RBMX NUP43 NCAPG DYNAP GNAI3 ZNF518B LDHB CTD-2554C21.2 RIMKLB NHSL1 RP11-95I19.2 PCLAF ABCE1 UGT2A1 CASP14 AL360294.1 STIL MAPDA NFIB DPYSL2 MYOM3
SSBP2 RBM15 OARD1 FLVCR1 SOX4 DCP2 ZNF766 NEMP1 GLI3 OCLN SUGT1 LIN9 TMEM209 PRDM14 CSE1L DMRT3 C1QTNF9 UHRF2 BNIP2 TGIF1 PSMA2 ZFP37 NDC1 TUBD1 TOX3
RP1-169I5.4 NBPF14 RP11-460G11.2 AC087163.3 KIF20B MOB1A TP53 PDIK1L PLIN5 ZGRF1 RBL1 ATAD5 MPHOSPH9 H2BW2 PDE6A HTN1 SLX4IP PBK SAR1A NFIA POM121L14P MAD2L1 ZNF829 EFCAB3 LGSN
